Set: integrator
Species: Homo sapiens
Database: Harmonizome dataset GeneRIF Biological Term Annotations
Set type: biological term
Association: gene-biological term associations from literature-supported statements describing functions of genes
Measurement: association by literature curation

Genes (46):
- GORASP1 (golgi reassembly stacking protein 1)
- PGR (progesterone receptor)
- FGFR2 (fibroblast growth factor receptor 2)
- HIF1A (hypoxia inducible factor 1 subunit alpha)
- EMD (emerin)
- DUSP1 (dual specificity phosphatase 1)
- RPS6KA3 (ribosomal protein S6 kinase A3)
- MTOR (mechanistic target of rapamycin kinase)
- NR4A1 (nuclear receptor subfamily 4 group A member 1)
- SRC (SRC proto-oncogene, non-receptor tyrosine kinase)
- RAB5A (RAB5A, member RAS oncogene family)
- DUSP6 (dual specificity phosphatase 6)
- SCNN1D (sodium channel epithelial 1 subunit delta)
- PDE1A (phosphodiesterase 1A)
- SMAD2 (SMAD family member 2)
- LCP1 (lymphocyte cytosolic protein 1)
- ZEB1 (zinc finger E-box binding homeobox 1)
- SNAI1 (snail family transcriptional repressor 1)
- SGK1 (serum/glucocorticoid regulated kinase 1)
- RPAP2 (RNA polymerase II associated protein 2)
- MAPK3 (mitogen-activated protein kinase 3)
- WASL (WASP like actin nucleation promoting factor)
- GAB1 (GRB2 associated binding protein 1)
- RIPK1 (receptor interacting serine/threonine kinase 1)
- CD44 (CD44 molecule (IN blood group))
- KLF11 (KLF transcription factor 11)
- PAK4 (p21 (RAC1) activated kinase 4)
- INTS13 (integrator complex subunit 13)
- INTS4 (integrator complex subunit 4)
- FOXO1 (forkhead box O1)
- MAPK1 (mitogen-activated protein kinase 1)
- TRPC5 (transient receptor potential cation channel subfamily C member 5)
- WDR5 (WD repeat domain 5)
- ABL1 (ABL proto-oncogene 1, non-receptor tyrosine kinase)
- SH2D1A (SH2 domain containing 1A)
- CYP27A1 (cytochrome P450 family 27 subfamily A member 1)
- FN1 (fibronectin 1)
- PIAS2 (protein inhibitor of activated STAT 2)
- EGFR (epidermal growth factor receptor)
- MMP14 (matrix metallopeptidase 14)
- GDF11 (growth differentiation factor 11)
- POLR2A (RNA polymerase II subunit A)
- CASP8 (caspase 8)
- LRP1 (LDL receptor related protein 1)
- HSD11B1 (hydroxysteroid 11-beta dehydrogenase 1)
- MAGEA3 (MAGE family member A3)
